microRNA set: chr5 52461646 52481152
Species: Rattus norvegicus
Database: miEAA, miRBase Cluster precursor

microRNAs (2):
- rno-mir-876
- rno-mir-873
